Hemimegalencephaly
Homo sapiens, Orphanet rare diseases and associated genes

Hemimegalencephaly is a rare cerebral malformation characterized by overgrowth of all or part of a cerebral hemisphere, often with ipsilateral severe cortical dysplasia or dysgenesis, white matter hypertrophy and dilated lateral ventricle, presenting in early infancy with progressive hemiparesis, severe psychomotor retardation and intractable seizures. Hemimegalencephaly may be an isolated finding or associated with other syndromes such as angioosteohypertrophic syndrome, epidermal nevus syndrome and Ito hypomelanosis. Management includes seizure control by antiepileptic medications and early hemispherectomy.

Identifier: ORPHA:99802
Parent terms: is a Non-syndromic cerebral malformation; is a PIK3CA-related overgrowth spectrum disorder; is a Cerebral malformation with epilepsy

Associated genes (3):
- PIK3CA (phosphatidylinositol-4,5-bisphosphate 3-kinase catalytic subunit alpha): disease-causing somatic mutation(s), PMID:22729223
- AKT3 (AKT serine/threonine kinase 3): disease-causing somatic mutation(s), PMID:22500628
- MTOR (mechanistic target of rapamycin kinase): disease-causing somatic mutation(s), PMID:32140648
